Organism: Mus musculus
Source: singleCellBase
Tissue: Gut

Markers, PMID 30872643 (4):
Itgam, Itgb2, Ptprc, Cd68

Markers, PMID 30173915 (5):
Adgre1 Cd63 Cd68 Cx3cr1 Fcgr1

Cell type: Macrophages, Gut
Subtypes: Pan macrophages
Papers: Single-cell transcriptome analysis identifies distinct cell types and niche signaling in a primary gastric organoid model | Self-Maintaining Gut Macrophages Are Essential for Intestinal Homeostasis
